GO Molecular Function Annotations 2015
Organism: Homo sapiens
Source: Harmonizome

arsenate reductase activity: GLRX2
  Catalysis of the interconversion of arsenate and arsenite. (Gene Ontology, GO_0030611)
strictosidine synthase activity: APMAP
  Catalysis of the reaction: 3alpha(S)-strictosidine + H(2)O = secologanin + tryptamine. (Gene Ontology, GO_0016844)
triphosphoric monoester hydrolase activity: SAMHD1
  Catalysis of the hydrolysis of a triphosphoester to give a triphosphate group and a free hydroxyl group. (Gene Ontology, GO_0016793)
glycine hydroxymethyltransferase activity: SHMT1, SHMT2
  Catalysis of the reaction: 5,10-methylenetetrahydrofolate + glycine + H2O = tetrahydrofolate + L-serine. (Gene Ontology, GO_0004372)
protein geranylgeranyltransferase activity: CHM, CHML, FNTA, PGGT1B, RABGGTA, RABGGTB
  Catalysis of the covalent addition of a geranylgeranyl (20-carbon isoprenoid) group via thioether linkages to a cysteine residue at or near the C terminus of a protein. (Gene Ontology, GO_0004661)
ribonuclease e activity: PPP1R8
  Catalysis of the cleavage of single-stranded RNA that is monophosphorylated at its 5'-end; cleavage occurs predominantly at 5 nucleotides from the 5'-end and in A + U-rich regions, and is blocked by the presence of a 5'-triphosphate group. (Gene Ontology, GO_0008995)
succinate-coa ligase (gdp-forming) activity: SUCLG1, SUCLG2
  Catalysis of the reaction: GTP + succinate + CoA = GDP + succinyl-CoA + phosphate. (Gene Ontology, GO_0004776)
protein-l-isoaspartate (d-aspartate) o-methyltransferase activity: PCMT1, PCMTD1, PCMTD2
  Catalysis of the reaction: S-adenosyl-L-methionine + protein L-beta-aspartate = S-adenosyl-L-homocysteine + protein L-beta-aspartate methyl ester. (Gene Ontology, GO_0004719)
phosphatidylserine decarboxylase activity: GOT1, PISD
  Catalysis of the reaction: H(+) + phosphatidyl-L-serine = CO(2) + phosphatidylethanolamine. (Gene Ontology, GO_0004609)
very-low-density lipoprotein particle receptor binding: APOE, LRPAP1, PCSK9, RELN
  Interacting selectively and non-covalently with a very-low-density lipoprotein receptor. (Gene Ontology, GO_0070326)
n-acetyllactosaminide beta-1,6-n-acetylglucosaminyltransferase activity: GCNT2, GCNT3, GCNT4
  Catalysis of the reaction: UDP-N-acetyl-D-glucosamine + beta-D-galactosyl-1,4-N-acetyl-D-glucosaminyl-R = UDP + N-acetyl-beta-D-glucosaminyl-1,6-beta-D-galactosyl-1,4-N-acetyl-D-glucosaminyl-R. (Gene Ontology, GO_0008109)
glutaminyl-trna synthase (glutamine-hydrolyzing) activity: GATB, GATC, QRSL1
  Catalysis of the reaction: L-glutamine + glutamyl-tRNA(Gln) + ATP = L-glutamate + glutaminyl-tRNA(Gln) + phosphate + ADP. (Gene Ontology, GO_0050567)
phospholipid-hydroperoxide glutathione peroxidase activity: GPX1, GPX4
  Catalysis of the reaction: a lipid hydroperoxide + 2 reduced glutathione = 2 H2O + lipid + 2 oxidized glutathione. (Gene Ontology, GO_0047066)
udp-n-acetylglucosamine 2-epimerase activity: GNE
  Catalysis of the reaction: UDP-N-acetyl-D-glucosamine = UDP-N-acetyl-D-mannosamine. (Gene Ontology, GO_0008761)
l-fuconate dehydratase activity: ENOSF1
  Catalysis of the reaction: L-fuconate = 2-dehydro-3-deoxy-L-fuconate + H(2)O. (Gene Ontology, GO_0050023)
interleukin-18 receptor activity: IL18R1
  Combining with interleukin-18 and transmitting the signal from one side of the membrane to the other to initiate a change in cell activity. (Gene Ontology, GO_0042008)
citrate synthase activity: CS
  Catalysis of the reaction: acetyl-CoA + H2O + oxaloacetate = citrate + CoA. (Gene Ontology, GO_0036440)
agmatinase activity: AGMAT
  Catalysis of the reaction: agmatine + H(2)O = putrescine + urea. (Gene Ontology, GO_0008783)
ubiquitin activating enzyme activity: ATG7, SAE1, UBA1, UBA7
  Catalysis of the reaction: E1 + ubiquitin + ATP--> E1-ubiquitin + AMP + PPi, where the E1-ubiquitin linkage is a thioester bond between the C-terminal glycine of Ub and a sulfhydryl side group of an E1 cysteine residue. This is the first step in a cascade of reactions in which ubiquitin is ultimately added to a protein substrate. (Gene Ontology, GO_0004839)
chlordecone reductase activity: AKR1C4
  Catalysis of the reaction: chlordecone alcohol + NADP(+) = chlordecone + H(+) + NADPH. (Gene Ontology, GO_0047743)
branched-chain-amino-acid transaminase activity: BCAT1, BCAT2
  Catalysis of the reaction: a branched-chain amino acid + 2-oxoglutarate = L-glutamate + a 2-oxocarboxylate derived from the branched-chain amino acid. (Gene Ontology, GO_0004084)
protein xylosyltransferase activity: POGLUT1, XYLT1, XYLT2
  Catalysis of the transfer of a beta-D-xylosyl residue from UDP-D-xylose to the serine hydroxyl group of an acceptor protein substrate. (Gene Ontology, GO_0030158)
glyceryl-ether monooxygenase activity: AGMO
  Catalysis of the reaction: 1-alkyl-sn-glycerol + O2 + (tetrahydrobiopterin/tetrahydropteridine) = 1-hydroxyalkyl-sn-glycerol + H2O + (dihydrobiopterin/dihydropteridine). (Gene Ontology, GO_0050479)
fructose binding: ALDOA, ALDOB, PFKL, PFKM
  Interacting selectively and non-covalently with the D- or L-enantiomer of fructose, the ketohexose arabino-hex-2-ulose. (Gene Ontology, GO_0070061)
coproporphyrinogen oxidase activity: CPOX, RSAD1
  Catalysis of the reaction: coproporphyrinogen III + 2 H(+) + O(2) = 2 CO(2) + 2 H(2)O + protoporphyrinogen IX. (Gene Ontology, GO_0004109)
very-long-chain-(s)-2-hydroxy-acid oxidase activity: HAO1, HAO2
  Catalysis of the reaction: very-long-chain (S)-2-hydroxy-acid + O2 = very-long-chain 2-oxo acid + hydrogen peroxide. Very long chain refers to a chain length of greater than 18 carbons. (Gene Ontology, GO_0052852)
hepoxilin-epoxide hydrolase activity: ALOX12, ALOX15
  Catalysis of the reaction: (5Z,9E,14Z)-(8x,11R,12S)-11,12-epoxy-8-hydroxyicosa-5,9,14-trienoate + H2O = (5Z,9E,14Z)-(8x,11x,12S)-8,11,12-trihydroxyicosa-5,9,14-trienoate. (Gene Ontology, GO_0047977)
calcium-induced calcium release activity: PKD2, RYR2, RYR3
  Release of calcium ions from an intracellular vesicle on induction by increased calcium concentration. (Gene Ontology, GO_0048763)
hydroxyacid-oxoacid transhydrogenase activity: ADHFE1
  Catalysis of the reaction: (S)-3-hydroxybutanoate + 2-oxoglutarate = acetoacetate + (R)-2-hydroxyglutarate. (Gene Ontology, GO_0047988)
phenylalanine 4-monooxygenase activity: PAH, PCBD1, PCBD2
  Catalysis of the reaction: L-phenylalanine + tetrahydrobiopterin + O2 = L-tyrosine + 4-alpha-hydroxytetrahydrobiopterin. (Gene Ontology, GO_0004505)
